Organism: Homo sapiens
Source: Enrichr library Rare Diseases AutoRIF ARCHS4 Predictions
Set type: genes associated with a disease
Resource: https://amp.pharm.mssm.edu/geneshot/

Genes (200):
A1CF, ABCG8, ABHD14B, AC007969.5, ACAA1, ACAP1, ACOT12, ACSM2A, ACSM2B, ACSM5, AKNA, AKR1C4, ALB, ALDH3B2, ALDH4A1, ANGPTL3, ANTXRLP1, ANXA2R, AOX1, AP1G2, APOC3, APOC4-APOC2, ARHGAP30, ARHGAP4, ARHGAP45,
ARHGDIB, ARHGEF1, ARPC1B, ARPC2, ARRDC1, ATP2A3, B2M, BAAT, BHMT, BHMT2, BLOC1S4, C16orf54, C1RL, CCND3, CD247, CD28, CD3E, CD5, CD52, CD53, CD7, CDC42SE1, CFAP61, CFAP73, CORO1A,
CORO1B, CPB2, CSK, CTSF, CYP2A6, CYP2A7, CYP2C18, CYP2C9, CYP4F2, CYP8B1, CYTH1, DEF6, DENND1C, DEXI, DGKA, EHHADH, EML3, ENTPD5, ESYT1, F13B, F9, FCMR, FYB1, GBP7, GIMAP4,
GIMAP5, GIMAP6, GIMAP7, GIMAP8, GLYATL1, GMFG, GPSM3, GRK2, GSTK1, HABP2, HAO1, HCLS1, HDAC1, HGD, HLA-A, HLA-B, HLA-E, HRG, HSD17B11, IKBKE, IKZF1, IL16, IL32, ITGAL, ITIH4,
JAK3, KB-1582A10.1, KNG1, LDLRAP1, LEF1, LIMD2, LIME1, LSP1, MAT1A, MYD88, NAT2, NHERF1, NLRC5, NR1I2, NTSR2, OTC, P2RX2, P2RY8, PAH, PCED1B, PFN1, PITPNM2, PLA2G12B, PLG, PLGLB2,
PPP1CA, PRKAG2, PRKCH, PSD4, PSMB9, PSME1, PTPRCAP, PXMP4, RAB1B, RAC2, RASAL3, RASGRP2, RASSF5, RBP5, RGL4, RHOF, RNF166, RP11-188I24.1, RP11-407N17.3, RP11-568J23.1, RP4-777O23.3, RPL17P49, RPL5P22, RPL8P2, RPS12P2,
RPS6KA1, RPS7P14, SASH3, SCAMP2, SCP2, SELPLG, SEPHS2, SEPTIN1, SERPINA4, SERPINC1, SH3BGRL3, SHMT1, SIGIRR, SLC22A1, SLC22A7, SLC28A1, SLC2A2, SLC46A3, SLCO1B1, SRD5A2, SRPRA, ST14, STARD5, STXBP2, SUN2,
TAGLN2, TBC1D10C, TDO2, TLCD4-RWDD3, TMC6, TMC8, TMPRSS6, TRABD, TRAC, TRADD, TRAF3IP3, TRBC2, TRBJ1-6, UCP2, UGT1A4, UGT1A9, UGT2B15, UGT2B4, UNC13D, VCX, VCX3A, VIPR1, WIPF1, ZAP70, ZNF812P

Gene set: Forbes Albright syndrome
